Disease: intellectual developmental disorder with autistic features and language delay, with or without seizures
Species: Danio rerio
Database: Alliance of Genome Resources disease annotations
Description: An autosomal dominant intellectual developmental disorder that is characterized by global developmental delay, variable intellectual disability, impaired speech development, and behavioral abnormalities, most commonly on the autism spectrum and that has material basis in heterozygous mutation in the TANC2 gene on chromosome 17q23.
Identifier: DOID:0081430
Synonyms: IDDALDS; TANC2-RELATED CONDITION
Parent terms: is a autism spectrum disorder; is a autosomal dominant intellectual developmental disorder; is a epilepsy; is a Language Development Disorders
Evidence codes: IEA electronic annotation

Associated genes (3):
- tanc1b (tetratricopeptide repeat, ankyrin repeat and coiled-coil containing 1b): implicated via orthology, IEA based on rols (Dme)
- tanc2a (tetratricopeptide repeat, ankyrin repeat and coiled-coil containing 2a): implicated via orthology, IEA based on TANC2 (Hsa)
- tanc2b (tetratricopeptide repeat, ankyrin repeat and coiled-coil containing 2b): implicated via orthology, IEA based on TANC2 (Hsa), rols (Dme)
